GO term: regulation of vacuole fusion, non-autophagic
Species: Saccharomyces cerevisiae S288C
Database: Gene Ontology annotations
Description: Any process that modulates the frequency, rate or extent of the fusion of two vacuole membranes to form a single vacuole.
Identifier: GO:0032889
Parent terms: is a regulation of vacuole organization
Regulates: regulates vacuole fusion, non-autophagic
Child terms with annotated genes: positive regulation of vacuole fusion, non-autophagic (1)
Aspect: biological process
Evidence codes: IBA biological aspect of ancestor; IDA direct assay; IMP mutant phenotype

Genes annotated directly (14):
- PEP3 (tethering complex subunit PEP3): involved in, IDA PMID:23417307
- ENV7 (putative serine/threonine protein kinase ENV7): involved in, IMP PMID:24610781
- ENO1 (phosphopyruvate hydratase ENO1): involved in, IDA PMID:16565073; IMP PMID:16565073
- CDC42 (Rho family GTPase CDC42): involved in, IMP PMID:11598008
- RHO1 (Rho family GTPase RHO1): involved in, IMP PMID:11598008
- VPS8 (CORVET complex membrane-binding subunit VPS8): involved in, IDA PMID:23417307
- YPT7 (Rab family GTPase YPT7): involved in, IMP PMID:11598008; IMP PMID:7489715; IBA
- VPS33 (tethering complex ATP-binding subunit VPS33): involved in, IDA PMID:23417307
- RDI1 (Rdi1p): involved in, IDA PMID:11598008
- GYP7 (GTPase-activating protein GYP7): involved in, IMP PMID:18809726
- VPS16 (tethering complex subunit VPS16): involved in, IDA PMID:23417307
- ENO2 (phosphopyruvate hydratase ENO2): involved in, IDA PMID:16565073; IMP PMID:16565073
- PEP5 (tethering complex subunit PEP5): involved in, IDA PMID:23417307
- VPS3 (CORVET complex subunit VPS3): involved in, IDA PMID:23417307

Complexes and other annotated entities (1):
- CORVET tethering complex: involved in, IDA PMID:23417307

Further genes annotated to more specific terms (1):
BEM1
